GO term: host-mediated modulation of intestinal microbiota composition
Species: Xenopus tropicalis
Database: Gene Ontology annotations
Description: The biological process involved in maintaining the steady-state number of cells within a population of free-living cells such as the bacteria in the gut.
Identifier: GO:0048874
Synonyms: host-mediated regulation of intestinal microbiota composition
Parent terms: is a homeostasis of number of cells; is a host-mediated perturbation of symbiont process
Aspect: biological process
Evidence codes: IBA biological aspect of ancestor

Genes annotated directly (1):
- st6galnac1 (ST6 (alpha-N-acetyl-neuraminyl-2,3-beta-galactosyl-1,3)-N-acetylgalactosaminide alpha-2,6-sialyltransferase 1): involved in, IBA
